# Psychological Distress

Organism: Homo sapiens
Source: Harmonizome dataset DisGeNET Gene-Disease Associations
Set type: disease
Association: gene-disease associations curated from genetic association studies
Measurement: genetic association by data aggregation from genome-wide association and other genetic association studies

disease cluster belonging to disease group psych (Genetic Association Database)

Genes (81):
- IL6 (interleukin 6)
- LTBP3 (latent transforming growth factor beta binding protein 3)
- SYNJ2 (synaptojanin 2)
- HOXD13 (homeobox D13)
- NR1I2 (nuclear receptor subfamily 1 group I member 2)
- CDKN2A (cyclin dependent kinase inhibitor 2A)
- CFB (complement factor B)
- HAS1 (hyaluronan synthase 1)
- SRL (sarcalumenin)
- DPYD (dihydropyrimidine dehydrogenase)
- CP (ceruloplasmin)
- COMT (catechol-O-methyltransferase)
- SCLY (selenocysteine lyase)
- DPYS (dihydropyrimidinase)
- NR3C1 (nuclear receptor subfamily 3 group C member 1)
- TPH2 (tryptophan hydroxylase 2)
- CHRNA3 (cholinergic receptor nicotinic alpha 3 subunit)
- CBLIF (cobalamin binding intrinsic factor)
- HP (haptoglobin)
- HPX (hemopexin)
- FAP (fibroblast activation protein alpha)
- ACE (angiotensin I converting enzyme)
- ABCB1 (ATP binding cassette subfamily B member 1)
- CSTA (cystatin A)
- RBM45 (RNA binding motif protein 45)
- NOS1 (nitric oxide synthase 1)
- ZC4H2 (zinc finger C4H2-type containing)
- SAT1 (spermidine/spermine N1-acetyltransferase 1)
- GAD1 (glutamate decarboxylase 1)
- SLC6A4 (solute carrier family 6 member 4)
- MARCHF11 (membrane associated ring-CH-type finger 11)
- TNF (tumor necrosis factor)
- CYP1A1 (cytochrome P450 family 1 subfamily A member 1)
- CLU (clusterin)
- FLVCR1 (FLVCR choline and heme transporter 1)
- NPSR1 (neuropeptide S receptor 1)
- C1R (complement C1r)
- WASF2 (WASP family member 2)
- SCPEP1 (serine carboxypeptidase 1)
- SLC35G1 (solute carrier family 35 member G1)
- PGD (phosphogluconate dehydrogenase)
- KRT7 (keratin 7)
- CRLF1 (cytokine receptor like factor 1)
- RENBP (renin binding protein)
- TES (testin LIM domain protein)
- IL10 (interleukin 10)
- BDNF (brain derived neurotrophic factor)
- CRP (C-reactive protein)
- DDX18 (DEAD-box helicase 18)
- OPN1SW (opsin 1, short wave sensitive)
- MCL1 (MCL1 apoptosis regulator, BCL2 family member)
- PINK1 (PTEN induced kinase 1)
- TAL1 (TAL bHLH transcription factor 1, erythroid differentiation factor)
- PLXNA2 (plexin A2)
- BRCA1 (BRCA1 DNA repair associated)
- TTN (titin)
- COPE (coat protein complex I subunit epsilon)
- MVD (mevalonate diphosphate decarboxylase)
- BAG3 (BAG cochaperone 3)
- LOC102723407 (immunoglobulin heavy variable 4-38-2-like)
- NBEAL1 (neurobeachin like 1)
- SMCP (sperm mitochondria associated cysteine rich protein)
- UBXN11 (UBX domain protein 11)
- GSTM1 (glutathione S-transferase mu 1)
- BRCA2 (BRCA2 DNA repair associated)
- ACAD8 (acyl-CoA dehydrogenase family member 8)
- PDXP (pyridoxal phosphatase)
- DESI1 (desumoylating isopeptidase 1)
- GLI3 (GLI family zinc finger 3)
- HLA-DRB1 (major histocompatibility complex, class II, DR beta 1)
- FANCB (FA complementation group B)
- ALYREF (Aly/REF export factor)
- KLK3 (kallikrein related peptidase 3)
- MOCOS (molybdenum cofactor sulfurase)
- SARDH (sarcosine dehydrogenase)
- MED12 (mediator complex subunit 12)
- MARCHF1 (membrane associated ring-CH-type finger 1)
- ARSD (arylsulfatase D)
- ADRB2 (adrenoceptor beta 2)
- WASF1 (WASP family member 1)
- NPC1 (NPC intracellular cholesterol transporter 1)

Link: https://www.disgenet.org/browser/0/1/0/C0815107
